# BUTEIN

Organism: Homo sapiens
Source: Probes & Drugs

Targets (17):
- ACE (angiotensin I converting enzyme): biochemical pActivity 6.14
- AKR1B1 (aldo-keto reductase family 1 member B): biochemical pActivity 6.3
- ALOX5 (arachidonate 5-lipoxygenase): cellular pActivity 8.34
- BACE1 (beta-secretase 1): biochemical pActivity 5.63
- CDK2 (cyclin dependent kinase 2): biochemical pActivity 4.0
- EGFR (epidermal growth factor receptor): biochemical pActivity 4.95
- FABI: biochemical pActivity 5.4
- HDAC6 (histone deacetylase 6): biochemical pActivity 5.67
- HSD17B2 (hydroxysteroid 17-beta dehydrogenase 2): biochemical pActivity 5.14
- NFKB1 (nuclear factor kappa B subunit 1): cellular pActivity 4.42
- NFKB2 (nuclear factor kappa B subunit 2): cellular pActivity 4.42
- PIK3CA (phosphatidylinositol-4,5-bisphosphate 3-kinase catalytic subunit alpha): biochemical pActivity 5.19
- PTGS1 (prostaglandin-endoperoxide synthase 1): cellular pActivity 8.34
- PTGS2 (prostaglandin-endoperoxide synthase 2): cellular pActivity 8.34
- RELA (RELA proto-oncogene, NF-kB subunit): cellular pActivity 4.42
- SRC (SRC proto-oncogene, non-receptor tyrosine kinase): biochemical pActivity 4.19
- XDH (xanthine dehydrogenase): biochemical pActivity 5.89
